Organism: Homo sapiens
Source: MSigDB 2026.2.Hs, GO biological process

Members (7):
APOE MIR128-1 MIR148A PGRMC1 PPARG RXRA TMEM97

Gene list: GOBP_REGULATION_OF_LIPOPROTEIN_TRANSPORT
regulation of lipoprotein transport
Exact source: GO:0140075
